Organism: Homo sapiens
Source: Harmonizome dataset Pathway Commons Protein-Protein Interactions
Set type: interacting protein
Association: protein-protein associations from low-throughput or high-throughput protein-protein interaction data
Measurement: association by data aggregation

Genes (4):
- EDA2R (ectodysplasin A2 receptor)
- EDAR (ectodysplasin A receptor)
- FURIN (furin, paired basic amino acid cleaving enzyme)
- PLN (phospholamban)

Gene set: EDA
ectodysplasin A. The protein encoded by this gene is a type II membrane protein that can be cleaved by furin to produce a secreted form. The encoded protein, which belongs to the tumor necrosis factor family, acts as a homotrimer and may be involved in cell-cell signaling during the development of ectodermal organs. Defects in this gene are a cause of ectodermal dysplasia, anhidrotic, which is also known as X-linked hypohidrotic ectodermal dysplasia. Several transcript variants encoding many different isoforms have been found for this gene. [provided by RefSeq, Jul 2008] (NCBI Entrez Gene Database, 1896)
Link: http://www.ncbi.nlm.nih.gov/gene/1896
